Organism: Homo sapiens
Source: Enrichr library Azimuth 2023
Set type: marker genes of a cell type
Resource: https://azimuth.hubmapconsortium.org/

Genes (9):
- FCRL1 (Fc receptor like 1)
- IGHGP (immunoglobulin heavy constant gamma P (non-functional))
- MS4A1 (membrane spanning 4-domains A1)
- IGHA1 (immunoglobulin heavy constant alpha 1)
- JCHAIN (joining chain of multimeric IgA and IgM)
- IGLC3 (immunoglobulin lambda constant 3 (Kern-Oz+ marker))
- BCL11A (BCL11 transcription factor A)
- IGHG1 (immunoglobulin heavy constant gamma 1 (G1m marker))
- BANK1 (B cell scaffold protein with ankyrin repeats 1)

Gene list: Adipose-L1-B
